Organism: Homo sapiens
Source: ChEA3, ARCHS4 co-expression library
Content: the 300 genes whose expression follows the factor's most closely across public RNA-seq samples

Co-expressed genes (300):
ANKRD20A9P, GRIPAP1, UNC13D, SH3BP5L, FERMT3, STK40, CYBA, LYL1, TGFB1, PPP6R1, CSK, REXO2, OGFR, MAP3K14, DOK3, NFE2, GMIP, ZYX, LGALS9, PLEKHO1, ARHGAP4, GRK2, ZBTB7B, SBNO2, SIPA1,
PYCR2, GRK6, GNB2, EHBP1L1, MAP3K11, R3HDM4, SHKBP1, UNC93B1, OAZ1, TMEM259, GNAI2, TYK2, MED25, VASP, MPP1, RILP, RAB35, SPI1, RALY, EFHD2, ZNF865, TWF2, TAGLN2, PPP1R18, ARHGAP45,
NUCB1, PTPN6, ABCD1, ABHD17A, PFKL, ESRRA, TFEB, FAM78A, EHD1, RBM38, PRKCD, IRF5, CAPN1, CCND3, RAVER1, PNPLA6, PARP10, GPSM3, CPTP, WAS, HLA-A, RIN3, STXBP2, TMC6, ZNF787,
MEPCE, DPP7, PKN1, DNM2, NAPA, GMPR, RHOG, ARAP1, MBOAT7, DCAF15, PLEKHO2, HSF1, STK11, MAF1, ARRB2, SH3BP1, WBP2, MAN2B1, IKBKG, RAB11B, REPIN1, NR1H2, TOM1, NADK, MKNK2,
CLCN7, TYMP, CTDNEP1, EGLN2, NELFB, TMUB1, MYO1G, ABTB1, HDAC10, TSPAN33, GRN, MYO9B, NOP53, DOK1, LIMD2, MOB3A, SECTM1, HCK, RPS6KA1, SHARPIN, ARPC1B, TCIRG1, SF3A2, AP5B1, CORO1A,
MED16, HLA-B, OSCAR, MIGA2, LSM14A, NCF1C, DGCR2, FBXW5, FLOT2, WDTC1, RBM42, TNFRSF1B, CHTF8, KIAA2013, LSP1, CBFA2T3, TNIP1, PTPN18, GNA15, SMIM19, ANXA11, P2RX1, GRINA, IMPDH1, STRN4,
MAPKAPK2, SMAP2, STAT5A, USP19, SETD1B, TMEM140, HDAC5, MOGS, ABCA7, TNFRSF14, FBRS, NFKB2, CSNK1G2, LAPTM5, FMNL1, TADA3, MAP2K2, NT5M, GPAA1, PACSIN2, NAPRT, GPX1, XAB2, NRROS, CEBPB,
ELF4, RAPGEF1, KLF16, RAD23A, SZRD1, TALDO1, MIB2, SLC39A3, SYK, ARHGEF2, PHC2, CCDC71, MOB2, USP20, RAC2, CHMP1A, HMG20B, MAPKAPK3, APH1A, GLI4, MGAT1, ARHGDIA, ATP2A3, AP1B1, ICAM3,
NBEAL2, SNN, SDF4, FPR2, BTK, LILRB2, RGS14, DBNL, NDOR1, TBXAS1, SLC66A2, DENND4B, NFAM1, UPF1, PPP1R9B, FURIN, ZDHHC18, FPGS, ST6GALNAC4, PSAP, PIM3, CTDSP1, NCF1, NFATC1, ANAPC2,
HPS6, BAG6, ADAM8, GGTA1P, TNFRSF1A, GSDMD, PITPNM1, NCF4, GATA1, RGS19, DNASE1L1, TLN1, WDR1, CORO7, HLA-DRB1, ITGB2, ARHGAP30, RXRA, CFP, GRAMD1A, FCGRT, CD74, PGAP6, ACADVL, CNPPD1,
ARHGAP27, WDR81, MARK2, PTP4A3, PILRA, ARHGEF1, RARA, FPR1, LYN, CCDC88B, WIPF1, GUCD1, FLII, IDH2, UBL4A, STAT6, MACROH2A1, ARAF, MFN2, KLF13, CORO1B, COTL1, PTK2B, UBALD2, CTSZ,
ZNF646, OPLAH, FHOD1, VPS51, LRP10, PBXIP1, LILRB3, COQ8A, SRC, ZC3H3, PML, POLD1, RASAL3, HLA-E, OGDH, CAPZB, TYROBP, TACC3, PCBP1, RAB5C, CIZ1, SLC16A3, CCDC97, ATP13A1, CYTH4

Transcription factor: ZNF672 (zinc finger protein 672)
